GO term: neurexin clustering involved in presynaptic membrane assembly
Species: Drosophila melanogaster
Database: Gene Ontology annotations
Description: The receptor clustering process involved in assembly of the presynaptic membrane in which neurexins are localized to distinct domains in the cell membrane. Neurexins are synaptic cell surface proteins which act as cell recognition molecules at nerve terminals.
Identifier: GO:0097115
Synonyms: presynaptic neurexin clustering
Parent terms: is a receptor clustering; part of presynaptic membrane assembly
Aspect: biological process
Evidence codes: IMP mutant phenotype

Genes annotated directly (1):
- Nlg1 (Neuroligin 1): involved in, IMP PMID:27838296
